Organism: Canis lupus familiaris
Source: Gene Ontology annotations
Aspect: biological process
Evidence codes: IBA biological aspect of ancestor; IEA electronic annotation

Genes annotated directly (5):
- ZNF622 (zinc finger protein 622): involved in, IEA
- MAP3K5 (mitogen-activated protein kinase kinase kinase 5): involved in, IBA; IEA
- DIABLO (diablo IAP-binding mitochondrial protein): involved in, IBA; IEA
- PDK1 (pyruvate dehydrogenase kinase 1): involved in, IEA
- UACA (uveal autoantigen with coiled-coil domains and ankyrin repeats): involved in, IBA

Further genes annotated to more specific terms (3):
- DAXX (death domain associated protein)
- PDCD10 (programmed cell death 10)
- STK25 (serine/threonine kinase 25)

GO term: intrinsic apoptotic signaling pathway in response to oxidative stress
The series of molecular signals in which an intracellular signal is conveyed to trigger the apoptotic death of a cell. The pathway is induced in response to oxidative stress, a state often resulting from exposure to high levels of reactive oxygen species, and ends when the execution phase of apoptosis is triggered.
Identifier: GO:0008631
Synonyms: oxidative stress-induced intrinsic apoptotic signaling pathway
Parent terms: is a intrinsic apoptotic signaling pathway
Child terms with annotated genes: neuron intrinsic apoptotic signaling pathway in response to oxidative stress (2); intrinsic apoptotic signaling pathway in response to hydrogen peroxide (2)
